dendrite cytoplasm
Homo sapiens, Harmonizome dataset GO Cellular Component Annotations 2015

All of the contents of a dendrite, excluding the surrounding plasma membrane. (Gene Ontology, GO_0032839)

Link: http://amigo.geneontology.org/amigo/term/GO:0032839
Set type: cellular component

Genes (16):
ADA, CANX, CDKL5, DLG4, GABARAPL1, GRIK2, GRIK3, KLHL17, LRRK2, MAP2K1, MAP2K4, MAPK1, OPRM1, SOD1, UHMK1, WLS
